Organism: Xenopus tropicalis
Source: Alliance of Genome Resources disease annotations
Evidence codes: IEA electronic annotation

Associated genes (1):
- prx (periaxin): implicated via orthology, IEA based on PRX (Hsa)

Disease: Charcot-Marie-Tooth disease type 4F
A Charcot-Marie-Tooth disease type 4 that has material basis in homozygous or compound heterozygous mutation in the periaxin gene (PRX) on chromosome 19q13.
Identifier: DOID:0110193
Synonyms: Charcot-Marie-Tooth disease, demyelinating, type 4F; CMT4F
Parent terms: is a Charcot-Marie-Tooth disease type 4; is a autosomal recessive disease
